microRNA set: L3MBTL4
Species: Homo sapiens
Database: miEAA, miRTarBase mature

microRNAs (1):
hsa-let-7b-5p
